Organism: Homo sapiens
Source: Harmonizome dataset GeneRIF Biological Term Annotations
Set type: biological term
Association: gene-biological term associations from literature-supported statements describing functions of genes
Measurement: association by literature curation

Genes (13):
- NRP2 (neuropilin 2)
- VEGFA (vascular endothelial growth factor A)
- HSPB6 (heat shock protein family B (small) member 6)
- KDR (kinase insert domain receptor)
- EGFR (epidermal growth factor receptor)
- PTGS2 (prostaglandin-endoperoxide synthase 2)
- HSP90AA1 (heat shock protein 90 alpha family class A member 1)
- IDH1 (isocitrate dehydrogenase (NADP(+)) 1)
- FLT1 (fms related receptor tyrosine kinase 1)
- BRAF (B-Raf proto-oncogene, serine/threonine kinase)
- NRP1 (neuropilin 1)
- IL3RA (interleukin 3 receptor subunit alpha)
- TGFB1 (transforming growth factor beta 1)

Set: vegfr
